zinc ion transmembrane transporter activity (GO:0005385)
Caenorhabditis elegans, WormEnrichr library Coexpression Predicted GO Molecular Function 2018

Set type: genes predicted for the term from their co-expression with genes already linked to it

Genes (169):
sulp-8, T10H10.2, cgt-3, cpz-2, psd-1, ugt-51, rhi-1, cdf-1, daf-22, gpa-17, lgc-44, Y37E11AM.3, ugt-5, sdha-1, ctsa-2, T09F5.1, suox-1, T26C5.3, pfut-1, slcf-1, hmit-1.1, inx-16, lipl-6, famk-1, AC3.5,
kcc-1, ugt-12, erd-2.1, klo-1, ugt-41, glt-1, alh-3, pcp-1, nhr-8, oatr-1, B0303.11, nhx-9, mct-4, bli-3, fce-1, gcst-1, mboa-2, ero-1, bre-3, F49E12.10, acox-1.4, slc-36.2, ugt-17, F41E7.2, abhd-3.1,
ugt-21, qdpr-1, W02B12.1, C14H10.3, pgp-3, R09F10.1, pcp-4, ges-1, haf-7, nstp-2, dhcr-24, pbo-4, ugt-58, amt-4, cri-3, ceeh-1, pst-1, ugt-66, sesn-1, sec-61.A, lin-18, gcp-2.1, gba-1, ctsa-3.1, F09E5.3,
gly-5, elo-1, ctsa-1.1, inx-12, F35F10.1, vha-4, gly-4, rpt-1, pgk-1, T04B8.5, Y32F6B.1, men-1, hyl-2, inx-15, spl-1, K02G10.5, best-14, hyl-1, pept-3, ceeh-2, nhx-4, dhs-3, vglu-2, F13D11.4, pst-2,
pcp-3, dhs-21, ceh-22, rhr-1, alh-9, slc-9B.2, ugt-48, nhr-23, F56F10.1, srp-6, F40B5.2, acl-12, aat-4, gsnl-1, mop-25.1, slc-36.1, fut-1, bus-17, F35C8.5, zmp-3, ugt-6, pcp-2, etfa-1, nhx-8, cyp-33C9,
C05C8.7, prx-6, B0395.3, haf-3, pept-1, acox-1.6, srf-3, uba-5, Y7A5A.1, C18B12.4, haf-9, anmt-3, ZC443.1, vpr-1, mboa-1, sar-1, abch-1, lgc-27, sek-6, mig-23, hmit-1.3, best-3, skat-1, tdo-2, eat-17,
mct-3, R07E3.1, hut-1, haf-4, got-2.2, ptc-3, inx-13, agxt-1, apy-1, cept-1, spl-3, R07B7.9, gly-3, T04G9.4, C26B9.5, nhx-2, sel-11, gly-8, soc-2
